Relations of Homo sapiens MYH14 in MSigDB transcription factor motif sets, through Pathway Commons

MYH14 has its expression controlled by BACH1; BACH2; JUN; LEF1; NFE2L2; SP1; TCF3; ZEB1.